Set: RERFLCAD2 LUNG
Species: Homo sapiens
Database: Enrichr library Cancer Cell Line Encyclopedia
Set type: genes highly expressed in a cancer cell line relative to other lines
Resource: https://portals.broadinstitute.org/ccle/home

Genes (68):
MARCHF9 A2ML1 ADAM8 ALG8 ALPP ANKRD49 ATXN8OS C13ORF41 CDC42BPG CDK4 CGA CLDN6 CPAMD8 CPZ CRCT1 CST6 CTDSP2 CWC15 CYP27B1 CYP7B1 DACT2 DAW1 EDARADD EEF1AKMT3 GJA5
HTRA4 IFNL1 IFNL2 IL1R2 IL36A IVL KISS1 KLHDC7B KLK5 KRABD1 LINC02901 LOC100129827 LOC100506526 LOC100507443 LOC100652999 LOC148696 METTL1 ODAPH OS9 PFKFB1 PKD1L2 PLEKHN1 PP12719 PP14571 PPBP
PRCD PRR23E PRR9 PSG1 PSG2 PSG9 RARRES1 RXYLT1 SIGLEC6 SLC13A5 SLC1A6 SPACA7 SPRR1B SPRR3 SYT16 TSFM TSPAN31 UPK1B
